MSapaapa
Caenorhabditis elegans, WormBase anatomy annotations

embryonic cell

Identifier: WBbt:0005928
Parent terms: is a apoptotic cell; is a embryonic cell

Genes expressed here (2):
- egl-18 (Putative transcription factor egl-18): WBPaper00004833
- elt-6 (Transcription factor elt-6): WBPaper00004833
